Organism: Rattus norvegicus
Source: Rat Genome Database disease ontology annotations
Evidence codes: ISO sequence orthology; ISS sequence or structural similarity

Genes annotated directly (1):
- Acta1 (actin, alpha 1, skeletal muscle): ISO from OMIM; ISO from ClinVar PMID:10508519; ISS from MouseDO

Disease: nemaline myopathy 3
A nemaline myopathy that has material basis in homozygous, compound heterozygous, or heterozygous mutation in the ACTA1 gene on chromosome 1q42.
Identifier: DOID:0110927
Synonyms: autosomal dominant typical congenital myopathy 2A; congenital myopathy 2A; NEM3; NEM3 MYOPATHY, ACTIN, CONGENITAL, WITH EXCESS OF THIN MYOFILAMENTS,; nemaline myopathy 3, autosomal dominant or recessive; nemaline myopathy caused by mutation in the alpha-actin gene
Parent terms: is a autosomal recessive disease; is a nemaline myopathy
